Organism: Homo sapiens
Source: DSigDB
Evidence: ChEMBL activity

Targets (7):
- CDK16 (cyclin dependent kinase 16)
- CSNK1D (casein kinase 1 delta)
- CSNK1E (casein kinase 1 epsilon)
- KDR (kinase insert domain receptor)
- KIT (KIT proto-oncogene, receptor tyrosine kinase)
- PDGFRB (platelet derived growth factor receptor beta)
- STK3 (serine/threonine kinase 3)

Compound: oxindole i
